Organism: Mus musculus
Source: Mouse Genome Informatics, Mammalian Phenotype annotations of single-gene genotypes

Genes whose perturbation gives this phenotype (1):
- Alpl (alkaline phosphatase, liver/bone/kidney): Alpl<tm1Jlm>/Alpl<tm1Jlm> PMID:22991301

Phenotype: enlarged dental pulp chamber
increased size of the portion of the dental pulp cavity within the crown of a tooth
Identifier: MP:0030562
Synonyms: enlarged coronal pulp chamber; enlarged dental pulp chambers; enlarged pulp chambers; enlarged tooth pulp chambers; increased coronal pulp chamber size; increased dental pulp chamber size
Parent terms: is a abnormal dental pulp chamber morphology
